Fus
Mus musculus, miEAA, miRTarBase mature

microRNAs (7):
- mmu-miR-329-3p
- mmu-miR-362-3p
- mmu-miR-466f-3p
- mmu-miR-466i-3p
- mmu-miR-466m-3p
- mmu-miR-466o-3p
- mmu-miR-7b-5p
